Compound: GRAMINE
Species: Homo sapiens
Database: Probes & Drugs

Targets (10):
- ALDH1A1 (aldehyde dehydrogenase 1 family member A1): biochemical pActivity 4.6
- CYP2C19 (cytochrome P450 family 2 subfamily C member 19): biochemical pActivity 4.5
- CYP2D6 (cytochrome P450 family 2 subfamily D member 6 (gene/pseudogene)): biochemical pActivity 6.8
- CYP3A4 (cytochrome P450 family 3 subfamily A member 4): biochemical pActivity 5.5
- HSD17B10 (hydroxysteroid 17-beta dehydrogenase 10): biochemical pActivity 4.5
- KDM4E (lysine demethylase 4E): biochemical pActivity 4.5
- KMT2A (lysine methyltransferase 2A): biochemical pActivity 4.4
- LEF: biochemical pActivity 4.5
- MEN1 (menin 1): biochemical pActivity 4.4
- TSHR (thyroid stimulating hormone receptor): biochemical pActivity 4.8
